GO term: double-strand break repair via break-induced replication
Species: Canis lupus familiaris
Database: Gene Ontology annotations
Description: The error-free repair of a double-strand break in DNA in which the centromere-proximal end of a broken chromosome searches for a homologous region in an intact chromosome. DNA synthesis initiates from the 3' end of the invading DNA strand, using the intact chromosome as the template, and progresses to the end of the chromosome.
Identifier: GO:0000727
Parent terms: is a double-strand break repair via homologous recombination
Aspect: biological process
Evidence codes: IBA biological aspect of ancestor; IEA electronic annotation

Genes annotated directly (3):
- MCM5 (minichromosome maintenance complex component 5): involved in, IEA
- CDC7 (cell division cycle 7): involved in, IBA
- MCM4 (minichromosome maintenance complex component 4): involved in, IEA

Genes annotated directly: involved in, IBA; IEA (9):
- CDC45 (cell division cycle 45)
- GINS2 (GINS complex subunit 2)
- GINS4 (GINS complex subunit 4)
- MCM2 (minichromosome maintenance complex component 2)
- MCM3 (minichromosome maintenance complex component 3)
- MCM6 (minichromosome maintenance complex component 6)
- MCM7 (minichromosome maintenance complex component 7)
- MCMDC2 (minichromosome maintenance domain containing 2)
- MUS81 (MUS81 structure-specific endonuclease subunit)
